GO term: microtubule organizing center organization
Species: Dictyostelium discoideum
Database: Gene Ontology annotations
Description: A process that is carried out at the cellular level which results in the assembly, arrangement of constituent parts, or disassembly of a microtubule organizing center, a structure from which microtubules grow.
Identifier: GO:0031023
Synonyms: microtubule organising center organisation
Parent terms: is a microtubule-based process; is a cellular component organization; part of microtubule cytoskeleton organization
Child terms with annotated genes: centrosome cycle (15)
Aspect: biological process
Evidence codes: IMP mutant phenotype

Genes annotated directly (1):
- nek2 (NEK family protein kinase): involved in, IMP PMID:11956323

Further genes annotated to more specific terms (14):
- cenB (hypothetical protein)
- DDB_G0275495 (centrosomal protein 91 kDa)
- DDB_G0276805 (hypothetical protein)
- DDB_G0278809 (centrosomal protein 148 kDa)
- DDB_G0283111 (centrosomal protein 75 kDa)
- DDB_G0285313 (hypothetical protein)
- DDB_G0289429 (hypothetical protein)
- DDB_G0292142 (centrosomal protein 39 kDa)
- dicA (cytoplasmic dynein intermediate chain)
- kif9 (kinesin family member 9)
- mtaA (XMAP215 family protein)
- ndrC (NDR family protein kinase)
- nudE (Lis-interacting protein)
- sun1 (SUN domain-containing protein 1)
